diabetes mellitus, type 1
Homo sapiens, Harmonizome dataset GAD Gene-Disease Associations

Set type: disease
Association: gene-disease associations curated from genetic association studies
Measurement: genetic association by data aggregation from genome-wide association and other genetic association studies

Genes (96):
- ABCC8 (ATP binding cassette subfamily C member 8)
- ADAD1 (adenosine deaminase domain containing 1)
- AGPAT1 (1-acylglycerol-3-phosphate O-acyltransferase 1)
- BACH2 (BACH transcriptional regulator 2)
- BAG6 (BAG cochaperone 6)
- BLTP1 (bridge-like lipid transfer protein family member 1)
- BTNL2 (butyrophilin like 2)
- C2 (complement C2)
- C6orf47 (chromosome 6 open reading frame 47)
- CAPSL (calcyphosine like)
- CD226 (CD226 molecule)
- CD69 (CD69 molecule)
- CFB (complement factor B)
- CLEC16A (C-type lectin domain containing 16A)
- CLEC2D (C-type lectin domain family 2 member D)
- CTLA4 (cytotoxic T-lymphocyte associated protein 4)
- CTSH (cathepsin H)
- CUX2 (cut like homeobox 2)
- DNAH2 (dynein axonemal heavy chain 2)
- DXO (decapping exoribonuclease)
- EFR3B (EFR3 homolog B)
- ERBB3 (erb-b2 receptor tyrosine kinase 3)
- FCRL3 (Fc receptor like 3)
- FSTL4 (follistatin like 4)
- GAB3 (GRB2 associated binding protein 3)
- GLIS3 (GLIS family zinc finger 3)
- GSDMB (gasdermin B)
- HLA-A (major histocompatibility complex, class I, A)
- HLA-B (major histocompatibility complex, class I, B)
- HLA-C (major histocompatibility complex, class I, C)
- HLA-DOA (major histocompatibility complex, class II, DO alpha)
- HLA-DOB (major histocompatibility complex, class II, DO beta)
- HLA-DPB1 (major histocompatibility complex, class II, DP beta 1)
- HLA-DQA1 (major histocompatibility complex, class II, DQ alpha 1)
- HLA-DQA2 (major histocompatibility complex, class II, DQ alpha 2)
- HLA-DQB1 (major histocompatibility complex, class II, DQ beta 1)
- HLA-DQB2 (major histocompatibility complex, class II, DQ beta 2)
- HLA-DRA (major histocompatibility complex, class II, DR alpha)
- HLA-DRB1 (major histocompatibility complex, class II, DR beta 1)
- HPSE2 (heparanase 2 (inactive))
- HSPA1B (heat shock protein family A (Hsp70) member 1B)
- HSPA1L (heat shock protein family A (Hsp70) member 1 like)
- IFIH1 (interferon induced with helicase C domain 1)
- IGF1 (insulin like growth factor 1)
- IGF2 (insulin like growth factor 2)
- IL1B (interleukin 1 beta)
- IL2 (interleukin 2)
- IL25 (interleukin 25)
- IL2RA (interleukin 2 receptor subunit alpha)
- IL6 (interleukin 6)
- IL7R (interleukin 7 receptor)
- INS (insulin)
- INS-IGF2 (INS-IGF2 readthrough)
- KCNJ11 (potassium inwardly rectifying channel subfamily J member 11)
- KIR2DL1 (killer cell immunoglobulin like receptor, two Ig domains and long cytoplasmic tail 1)
- KIR3DL1 (killer cell immunoglobulin like receptor, three Ig domains and long cytoplasmic tail 1)
- KIR3DS1 (killer cell immunoglobulin like receptor, three Ig domains and short cytoplasmic tail 1)
- LMO7 (LIM domain 7)
- LOC399716
- LPAR3 (lysophosphatidic acid receptor 3)
- MICA (MHC class I polypeptide-related sequence A)
- MICB (MHC class I polypeptide-related sequence B)
- MSH5 (mutS homolog 5)
- NAA25 (N-alpha-acetyltransferase 25, NatB auxiliary subunit)
- NOTCH4 (notch receptor 4)
- PDCD1 (programmed cell death 1)
- PGM1 (phosphoglucomutase 1)
- PHTF1 (putative homeodomain transcription factor 1)
- PPARG (peroxisome proliferator activated receptor gamma)
- PPT2 (palmitoyl-protein thioesterase 2)
- PRF1 (perforin 1)
- PRKCQ (protein kinase C theta)
- PRKD2 (protein kinase D2)
- PRRC2A (proline rich coiled-coil 2A)
- PSMB8 (proteasome 20S subunit beta 8)
- PTPN2 (protein tyrosine phosphatase non-receptor type 2)
- PTPN22 (protein tyrosine phosphatase non-receptor type 22)
- RASGRP1 (RAS guanyl releasing protein 1)
- RNF5 (ring finger protein 5)
- RSBN1 (round spermatid basic protein 1)
- SH2B3 (SH2B adaptor protein 3)
- SIRPG (signal regulatory protein gamma)
- SKAP2 (src kinase associated phosphoprotein 2)
- SLC44A4 (solute carrier family 44 member 4)
- TAP1 (transporter 1, ATP binding cassette subfamily B member)
- TAP2 (transporter 2, ATP binding cassette subfamily B member)
- TNF (tumor necrosis factor)
- TNP2 (transition protein 2)
- TNXB (tenascin XB)
- TSBP1 (testis expressed basic protein 1)
- TYK2 (tyrosine kinase 2)
- UBASH3A (ubiquitin associated and SH3 domain containing A)
- VDR (vitamin D receptor)
- VWA7 (von Willebrand factor A domain containing 7)
- WHR1 (winged helix repair factor 1)
- ZBTB12 (zinc finger and BTB domain containing 12)
